Organism: Homo sapiens
Source: Enrichr library Jensen COMPARTMENTS
Set type: proteins located in a subcellular compartment
Resource: http://compartments.jensenlab.org/

Genes (15):
FOXM1, NUCLEOLIN, FGFR3, CCND1, CDK4, CDK1, CDK6, FGF13, CDK2, ACAN, CCND3, CDKN1A, CDKN1B, RBL1, PRDX6

Gene list: Cyclin D3-CDK6 complex
